Regulation of TBK1, IKKε (IKBKE)-mediated activation of IRF3, IRF7
Rattus norvegicus, Reactome, Enrichment Map gene sets

Identifier: 10187151
Note: members projected from human orthologs

Genes (14):
Tbk1, Ubc, Optn, Traf3, Cd14, Ubb, Ikbke, Rps27a, Tlr4, Ticam2, Ly96, Ubbl1, Ticam1, Tank
